Organism: Xenopus tropicalis
Source: Gene Ontology annotations
Aspect: biological process
Evidence codes: IBA biological aspect of ancestor; IEA electronic annotation

Genes annotated directly (2):
- acadm (acyl-CoA dehydrogenase medium chain): acts upstream of or within, IEA | involved in, IBA
- etfb (electron transfer flavoprotein subunit beta): acts upstream of or within, IEA | involved in, IBA

Genes annotated directly: involved in, IBA (6):
acad11, acadl, acads, etfa, gcdh, MGC147631

GO term: fatty acid beta-oxidation using acyl-CoA dehydrogenase
A fatty acid beta-oxidation pathway in which the initial step of each oxidation cycle, which converts an acyl-CoA to a trans-2-enoyl-CoA, is catalyzed by acyl-CoA dehydrogenase; the electrons removed by oxidation pass through the respiratory chain to oxygen and leave H2O as the product. Fatty acid beta-oxidation begins with the addition of coenzyme A to a fatty acid, and ends when only two or three carbons remain (as acetyl-CoA or propionyl-CoA respectively).
Identifier: GO:0033539
Parent terms: is a fatty acid beta-oxidation
